Organism: Mus musculus
Source: Alliance of Genome Resources disease annotations
Evidence codes: IEA electronic annotation; TAS traceable author statement

Associated genes (1):
- C1qtnf5 (C1q and tumor necrosis factor related protein 5): implicated, TAS (C1qtnf5<tm1.1Itl>) PMID:21349921 | implicated via orthology, IEA based on C1QTNF5 (Hsa)

Shown not to apply (1):
- C1qtnf5 : not implicated, TAS (C1qtnf5<tm1.1Geno>) PMID:22110650

Disease: late-onset retinal degeneration
A retinal degeneration characterized by autosomal dominant inheritance of night blindness and drusen deposits, progressing to severe central and peripheral degeneration, with choroidal neovascularization and chorioretinal atrophy with onset in the fifth to sixth decade of life that has material basis in heterozygous mutation in the C1QTNF5 gene on chromosome 11q23.
Identifier: DOID:0060869
Synonyms: C1QTNF5-RELATED CONDITION; late-onset retinal degeneration, autosomal dominant; LORD
Parent terms: is a retinal degeneration
